# PMC3124472__F4

Organism: Homo sapiens
Source: Harmonizome dataset PFOCR Pathway Figure Associations 2023
Set type: pathway

Proteomic Analysis of Pathways Involved in Estrogen-Induced Growth and Apoptosis of Breast Cancer Cells (Pathway Figure Optical Character Recognition, )

Genes (14):
ITPR3 WNT7A BAD CDK1 CALM1 TLE3 CDH22 RAP1A RUNX3 RAP1GAP TYK2 SRC RAP1B FZD7

Study: PMC3124472
Link: https://pfocr.wikipathways.org/figures/PMC3124472__F4.html
